Disease: familial hyperinsulinemic hypoglycemia 7
Species: Caenorhabditis elegans
Database: Alliance of Genome Resources disease annotations
Description: A hyperinsulinemic hypoglycemia characterized by autosomal dominant inheritance of postexercise hypoglycemia with marked hyperinsulinism that has material basis in mutation in the SLC16A1 gene on chromosome 1p13.2.
Identifier: DOID:0070214
Synonyms: EIHI; exercise-induced hyperinsulinemic hypoglycemia; exercise-induced hyperinsulinism; HHF7; hyperinsulinism due to monocarboxylate transporter 1 deficiency; hyperinsulinism due to SLC16A1 deficiency
Parent terms: is a autosomal dominant disease; is a hyperinsulinemic hypoglycemia
Evidence codes: IEA electronic annotation

Associated genes (4):
- ctns-1 (Cystinosin homolog): implicated via orthology, IEA based on ERS1 (Sce)
- mct-6 (Major facilitator superfamily (MFS) profile domain-containing protein): implicated via orthology, IEA based on SLC16A1 (Hsa)
- mct-5 (Major facilitator superfamily (MFS) profile domain-containing protein): implicated via orthology, IEA based on SLC16A1 (Hsa)
- mct-4 (MFS domain-containing protein;Major facilitator superfamily (MFS) profile domain-containing protein): implicated via orthology, IEA based on SLC16A1 (Hsa)
